Epilepsy partial familial
Homo sapiens, Enrichr library Rare Diseases AutoRIF Gene Lists

Set type: genes associated with a disease
Resource: https://amp.pharm.mssm.edu/geneshot/

Genes (237):
AASS, ADAM22, ADM, AFF2, AFP, AKAP6, ALDH1B1, ALDH7A1, ALX4, APOE, APP, ARC, ARHGEF1, ARHGEF9, ATP13A2, ATP1A2, BABAM2, BAD, BAX, BCL2L11, BDNF, BID, BORA, C2, C6,
CA1, CA2, CA3, CACNA1A, CACNA1C, CACNA1G, CACNA1H, CACNB4, CAV1, CAV3, CCNI, CD24, CD4, CD59, CDKL5, CDKN2A, CHRNA2, CHRNA3, CHRNA4, CHRNA5, CHRNA6, CHRNA7, CHRNB2, CHRNB3, CHRNB4,
CLC, CLCN2, CLCN6, CLIC4, CLN3, CLN5, CLN6, CLN8, CNTNAP2, CPA6, CPE, CRH, CTSD, CTSF, CYP2C19, DCX, DEPDC5, DEPTOR, DNAJC5, DPT, DYRK1A, EFS, EHHADH, EMX2, EPM2A,
ERG, FGF13, FH, FIG4, FLNA, FMR1, FOXG1, FOXP2, GABBR1, GABRA1, GABRA5, GABRD, GABRG2, GALE, GHRL, GLRA1, GNAO1, GPI, GPX1, GRIN2A, GRIN2B, GRN, GSTM1, HELB, HHAT,
HLA-DRB1, HP, HPD, HRK, IDS, IDSP1, IHH, IL1RAPL1, INA, INS, IRAK2, KANK1, KARS1, KCNA1, KCNAB1, KCNK6, KCNQ1, KCNQ2, KCNQ3, KCNT1, KCTD7, KDM6A, KIF1A, KLHL15, KPNA2,
KPNA7, LAMA2, LAT, LGI1, LGI2, LGI3, LGI4, LRFN1, MAK, MAL, MARCO, MCC, MECP2, MFSD8, MIOS, MIP, MTOR, MTR, NAALADL2, NAPA, NAV1, NES, NLGN1, NLGN3, NLRP1,
NLRP3, NPRL2, NPRL3, NRXN1, NUCLEOLIN, OPHN1, OS9, OTX1, OTX2, PAFAH1B1, PALM, PCDH19, PDYN, PIGN, PIGO, PIP, PNPO, POLG, PPT1, PRDX6, PRKN, PRNP, PROK2, PROKR2, PRRT2,
PSEN1, PSEN2, PTER, PTGS2, RBFOX1, RBFOX2, RBFOX3, RELN, REN, RHO, RPS6KA3, SCARA3, SCN1A, SCN1B, SCN2A, SCN2B, SCN3A, SEC13, SEH1L, SGCE, SLC10A4, SLC12A2, SLC19A2, SLC19A3, SLC25A22,
SLC2A1, SLC4A1, SLC4A10, SLC6A1, SNRPN, SOD2, SOX18, SPAST, SPR, SQSTM1, SRI, SRPX2, ST8SIA2, STAM, STAMBP, STAR, SYN1, SYN3, TBC1D24, TCF4, TLE5, TNF, TPP1, TRIO, TRPC5,
TSC1, TSC2, TTR, TUBB1, UBC, UBE3A, VDR, VHL, VRK2, WASF2, WDR59, YWHAH
